# branched-chain keto acid dehydrogenase kinase deficiency

Organism: Mus musculus
Source: Rat Genome Database disease ontology annotations
Evidence codes: IAGP association of genotype and phenotype; ISO sequence orthology

An amino acid metabolic disorder that is characterized by autism, epilepsy, intellectual disability, and reduced levels of branched-chain amino acids that has material basis in homozygous mutation in the branched chain keto acid dehydrogenase kinase gene (BCKDK) on chromosome 16p11.

Genes annotated directly (1):
- Bckdk (branched chain ketoacid dehydrogenase kinase): IAGP from MouseDO; ISO from OMIM; ISO from ClinVar PMID:16875466; 1 more

Identifier: DOID:0090126
Synonyms: autism-epilepsy syndrome due to branched chain ketoacid dehydrogenase kinase deficiency; BCKDKD; BCKDK deficiency; BCKDK-RELATED CONDITION; BCKDK-RELATED DISORDERS
Parent terms: is a autosomal recessive disease; is a intellectual disability; is a autistic disorder; is a epilepsy; is a Metabolic Brain Diseases, Inborn; is a amino acid metabolic disorder
